Organism: Mus musculus
Source: MSigDB 2026.2.Mm, Mammalian Phenotype Ontology

Members (11):
Acp2 Agtr2 Ano5 Fndc5 Lgals3 Lrp4 Mitf Sfrp4 Sost Xylt1 Zfp467

Gene list: MP_INCREASED_TRABECULAR_BONE_CONNECTIVITY_DENSITY
increase in the extent of attachments between trabeculae; it may be expressed in ratios of nodes to free ends, trabecular bone pattern factor, and related measures
Exact source: MP:0010932
